# muscle cell of abdominal 5 lateral oblique muscle 1

Organism: Drosophila melanogaster
Source: FlyBase phenotype annotations (phenotypic class, or the anatomical structure affected)

Any muscle cell (FBbt:00005074) that is part of some abdominal 5 lateral oblique muscle 1 (FBbt:00058644).

Genes whose perturbation gives this phenotype (2):
- ab (abrupt): ab<clu-1> PMID:7498790; ab<1D> PMID:7498790; ab<clu3> PMID:7498790; 2 more
- Tig (Tiggrin): Tig<x> PMID:9521906

Identifier: FBbt:00000835
Synonyms: A5 LO1 cell
Parent terms: is a muscle cell of A1-7 lateral oblique muscle 1; is a abdominal 5 oblique muscle cell; part of abdominal 5 lateral oblique muscle 1
